Diabetic Asymmetric Polyneuropathy
Homo sapiens, DisGeNET, all sources

UMLS: C0393835
Class: Disease or Syndrome

Score 0.3 or more (14):
CASP3 CAT CHRM2 GRM5 HGF INSR LEPR MME MMP2 MMP9 NTF3 SGK1 TGFB1 TLR4
